Organism: Mus musculus
Source: MSigDB 2026.2.Mm, tumour phenotype ontology

Members (5):
- Becn1 (beclin 1, autophagy related)
- Dis3 (DIS3 homolog, exosome endoribonuclease and 3'-5' exoribonuclease)
- Fdxr (ferredoxin reductase)
- Foxn1 (forkhead box N1)
- Il12rb2 (interleukin 12 receptor, beta 2)

Gene set: MPT_INCREASED_PLASMACYTOMA_INCIDENCE
greater than the expected number of neoplastic plasma cells in bone or in one of the extramedullary sites occurring in a specific population in a given time period
Exact source: MP:0010286
